# female meiosis I

Organism: Homo sapiens
Source: miEAA, miRPathDB GO Biological process mature

microRNAs (1):
hsa-miR-8076
